microRNA set: P02742 Tetrahydrofolate biosynthesis
Species: Mus musculus
Database: miEAA, miRWalk Pathways mature

microRNAs (2):
- mmu-miR-124-3p
- mmu-miR-181b-5p
